Transcription factor: TWIST1 (twist family bHLH transcription factor 1)
Species: Homo sapiens
Database: ChEA3 tissue library, other lower GI
Content: genes co-expressed with the factor in samples of this tissue

Co-expressed genes (300):
UBE2E2 TLE4 PLEKHA4 EID1 SKA2 NR2F1 NR2F2 KBTBD6 ZC2HC1A AMZ2P1 IFT25 POLR1F NALF1 B4GALNT1 GCSH TAF7L GPX8 HPSE2 TRAM1L1 TMC1 LMO4 FAM162B APH1B TCEAL7 CDO1
CDADC1 RUNX1T1 HOXA10 TRIM6 APBA2 SSB TCEAL8 RP5-1052I5.2 SSR3 NUDT10 KCTD8 YIPF5 SMIM10 FGF10 FAM218A TMEM200B IFTAP THAP2 CREB5 PCDHB14 RBIS HOXA9 HPF1 CLEC2B CNRIP1
FOXL2 C1orf54 FXN METAP1D TICAM2 EID3 CDC37L1 EBF1 CDKL3 HHIPL1 ARMCX5 LDB2 FKBP7 TUSC1 EXTL2 MAP7D3 CAP2 PRIMPOL ARL13B GSTA4 YEATS4 ZKSCAN8P1 IFI16 ITGBL1 BBS7
PPIL4 PLA2G7 EDARADD DAAM1 HOXD11 NUFIP1 TAFA5 HAUS1 POGLUT2 PRTFDC1 POLR3F PCDHB4 GAR1 ARL14EP FAM217B NAP1L1 BTF3L4 SAAL1 DTWD1 HMGB1 RRS1 SPRTN OSTC C8orf89 PCGF6
JAZF1 RAB6C TEX30 NOC3L PABPC5 GLIPR2 H2BW2 MAGEE1 WASF1 CBX1 ELOVL4 QPCT LPAR6 DHX33 FBXO4 UBE2V2 RBM48 GYPC TXNRD3 TMEM237 HOXD8 GP1BB C1orf52 WDR43 ARGLU1
COIL ERICH2 ISM1 SLC9B2 C11orf58 MAP9 UTP23 RBMX CCR10 RBM43 ADRA2C DNAJC18 RPL21 PCDH19 RPL22 PCDHB7 TMEM59L TBPL1 PUS3 PCDHB16 C8orf88 CTC-359D24.3 GLMN POLR3GL RYBP
NIPSNAP3B BCCIP ABITRAM MRPS10 HYLS1 ZNF781 PRDM6 EFNA5 CKAP2 MBLAC2 TMEM158 CTD-2192J16.17 GSG1L COPS8 DBF4 SERBP1 NAP1L5 HNRNPA0 RUMY2 NIFK AK6 ASPHD1 PTN RSL24D1P11 U2SURP
RBM24 SCML2P2 ZBED8L RPL7AP33 MAP10 VWC2 SYTL4 FGFBP3 DCUN1D5 ANGPT1 SDAD1P1 DPY19L2P4 CCDC43 CWC22 ATG12 RP11-686D22.3 GPALPP1 SLC30A8 PPIC TCF7L2 BP-21201H5.1 DHX29 CEP290 GSPT2 RP11-611L7.2
EMP3 SMARCD3 RP11-478C6.6 PSMG2 SMIM17 VBP1 TAS2R10 C8orf48 LHFPL6 ITGB3BP SHOX2 GRK4 CDH10 THAP1 RP11-242D8.2 ZNF22 EGFL6 CIBAR1 MARCKS CNTLN ZNF354A CCDC102A ACTR6 CHST7 RAB3IL1
ZNF730 GRM1 RP11-562I5.2 RP11-255H23.5 FRA10AC1 ISLR C17orf58 ZNF501 ARL6 SIKE1 LRRC49 C1orf56 IKBIP SOCS2 OSTCP1 RP11-258C19.4 EIF5A2 IFT52 C7orf25 DDX20 ZNF625 TIPRL SMARCA1 SPDL1 UBLCP1
LRRN4CL CRYGS RAB6C-AS1 P2RY14 ARMCX1 MICU3 SPTSSA TRA2A SCG5 CAMLG PTHLH RP11-458F8.1 LIPI TCEANC2 BRIX1 PDLIM4 RP11-724O16.1 WNT4 MATN3 CETN3 NAT14 MT-ATP8 CDKN2C MTND5P28 RP11-390G14.1
OR10AE1P RP11-718B12.5 EID2 WNT2 ZNF10 RP11-231P20.6 ANP32E CENPQ LAPTM4A SPATA7 ANKRD29 SLC45A1 PATE2 DNAJC12 C2orf66 BRF2 DUT PRG4 IGFBP2 C8orf44 GNA14 SKA3 ARMCX2 DCD HTR1F
